Gene set: affect
Species: Homo sapiens
Database: Harmonizome dataset GeneRIF Biological Term Annotations
Set type: biological term
Association: gene-biological term associations from literature-supported statements describing functions of genes
Measurement: association by literature curation

Genes (1456):
A4GALT, AADAC, AADAT, ABCA3, ABCB1, ABCB11, ABCC1, ABCC2, ABCC3, ABCC8, ABCD1, ABCD4, ABCG1, ABCG2, ABCG5, ABCG8, ABHD12, ABL1, ABO, ACACB, ACE, ACHE, ACKR3, ACLY, ACOT7,
ACTB, ADAM17, ADAM33, ADAM8, ADAMTS13, ADAMTS4, ADAMTS5, ADCY3, ADD1, ADD2, ADGRG1, ADH1B, ADH1C, ADIPOQ, ADIPOR1, ADM, ADORA2A, ADORA3, ADRA2A, ADRA2B, ADRA2C, ADRB1, ADRB2, AFAP1L1, AFAP1L2,
AFF2, AGT, AGTR1, AGTR2, AGXT2, AHI1, AHR, AHRR, AHSG, AIF1, AIRE, AK1, AKAP1, AKAP13, AKIP1, AKR1B1, AKR1C3, AKT1, ALAD, ALB, ALDH18A1, ALDH2, ALDH3A1, ALK, ALOX15,
ALOX5, AMH, AMHR2, ANGPT1, ANGPT2, ANGPTL3, ANO1, ANXA2, ANXA6, ANXA7, APBB2, APEX1, APH1A, APOA1, APOA4, APOA5, APOB, APOBEC3G, APOC3, APOE, APOH, APOL1, APP, APPL1, AQP2,
AQP4, AR, AREG, ARF1, ARF6, ARG2, ARHGDIA, ARMS2, ARRB1, ARRB2, ARSB, ARX, AS3MT, ASPM, ASPNAT, ASXL1, ATAD2, ATG16L1, ATM, ATMIN, ATP1A2, ATP2C1, ATP7A, ATP7B, ATP8B1,
ATRN, ATRX, ATXN1, AURKA, AXIN1, B2M, B3GAT1, BACE1, BANF1, BARD1, BAX, BCAR1, BCHE, BCL10, BCL11B, BCL2, BCL2L1, BCL2L14, BCL3, BCL6, BCR, BDKRB2, BDNF, BGN, BHLHE41,
BIRC5, BLM, BMAL1, BMP2, BMP4, BMP5, BMP7, BNIP2, BRAF, BRCA1, BRCA2, BRIP1, BSG, BST2, BTLA, BTN2A1, BTNL2, BTRC, C3, C4BPA, C9orf72, CA12, CA6, CACNA1A, CACNA1C,
CACNA1E, CACNA1F, CACNA1H, CACNA1S, CACNA2D1, CACUL1, CACYBP, CALB2, CALCRL, CALM1, CAMP, CAPN3, CASP2, CASP3, CASP8, CASP9, CASR, CAT, CAV1, CAV2, CBL, CBS, CBX5, CCDC134, CCL2,
CCL4, CCL5, CCN1, CCN2, CCND1, CCND3, CCNE1, CCR2, CCR3, CCR5, CCR9, CCRL2, CCS, CD14, CD177, CD19, CD1E, CD207, CD209, CD226, CD24, CD244, CD247, CD27, CD274,
CD28, CD34, CD36, CD38, CD4, CD40LG, CD44, CD47, CD52, CD58, CD69, CD70, CD79B, CD82, CD86, CDC42, CDH1, CDK11B, CDK2, CDK5RAP2, CDKAL1, CDKN1A, CDKN1B, CDKN1C, CDKN2A,
CDKN2B, CDKN2B-AS1, CDX2, CEBPA, CELF1, CENPF, CETP, CFH, CFI, CFLAR, CFTR, CGB3, CGGBP1, CHEK1, CHEK2, CHI3L1, CHIA, CHRFAM7A, CHRM1, CHRNA4, CHRNA6, CHRNA7, CHRNB3, CKM, CLCN1,
CLCN2, CLCN3, CLCN5, CLCN7, CLDN16, CLDN3, CLDN4, CLEC11A, CLEC4M, CLN3, CLN5, CLN6, CLOCK, CLPP, CLPTM1L, CLPX, CLU, CNDP1, CNR1, CNTF, CNTNAP1, COG6, COL17A1, COL1A1, COL1A2,
COL3A1, COL7A1, COMT, CPAP, CPS1, CPT1A, CRB1, CREB1, CREBBP, CRHR1, CRHR2, CRP, CRX, CRY2, CRYAA, CRYAB, CSF2, CSF3, CSF3R, CSMD1, CSNK1E, CSNK2B, CSPP1, CST3, CTLA4,
CTNNA3, CTNNB1, CTSB, CTSD, CUL1, CUL7, CX3CR1, CXADR, CXCL12, CXCL13, CXCL8, CXCR2, CXCR4, CYP11A1, CYP11B2, CYP17A1, CYP19A1, CYP1A1, CYP1B1, CYP21A2, CYP24A1, CYP27A1, CYP27B1, CYP2A13, CYP2A6,
CYP2B6, CYP2C19, CYP2C9, CYP2D6, CYP2E1, CYP2J2, CYP3A4, CYP3A5, CYP4F2, CYSLTR1, CYSLTR2, DAOA, DAPK1, DARS2, DAZ1, DAZL, DBT, DCK, DCN, DERL1, DIO2, DIPK2A, DIPK2B, DISC1, DKC1,
DKK1, DKK2, DLL1, DLL4, DMD, DNAAF4, DNASE1, DNM1L, DNMT1, DNMT3A, DOCK8, DPYD, DRD2, DRD3, DRD4, DROSHA, DSC2, DTD1, DTNBP1, DUSP1, DUSP12, E2F1, E2F5, EBAG9, EBF1,
EDN1, EFEMP1, EFNB2, EGF, EGFR, EGLN3, EGR1, EGR3, EIF2AK2, EIF3A, ELAC2, ELAVL1, ELN, ELOVL5, ENPP2, EP300, EPAS1, EPB41L3, EPHA2, EPHB4, EPM2A, EPO, EPOR, EPPIN, ERAP1,
ERBB2, ERBB3, ERBB4, ERCC1, ERCC2, ERCC3, ERCC4, ERCC5, ERRFI1, ESR1, ESR2, ETFB, EWSR1, EYS, EZH2, EZR, F10, F13A1, F2, F2RL1, F3, F7, F9, FABP4, FADD,
FADS1, FADS2, FAS, FASLG, FBXW8, FCGR2A, FCGR3A, FCGRT, FDPS, FEN1, FFAR1, FFAR2, FGA, FGF1, FGF14, FGF2, FGF23, FGF7, FGFR2, FGFR3, FGFR4, FGG, FKBP10, FKBP1B, FLG,
FLNB, FLT1, FLT3, FMR1, FNDC5, FOXL2, FOXM1, FOXO1, FOXO3, FOXP3, FPR2, FRMD7, FRZB, FSHR, FTO, FUS, FUT1, FUT2, FXN, FXYD5, FZD3, FZD4, GAA, GABBR1, GABPA,
GABRA2, GABRB1, GAST, GATA4, GBA1, GBA2, GC, GCG, GCH1, GCHFR, GCK, GDF15, GFAP, GGT1, GH1, GHR, GHRHR, GHRL, GHSR, GJA1, GJA4, GJB1, GJB2, GLA, GLB1,
GLI1, GNA12, GNAQ, GNAS, GNB3, GNE, GNRH2, GOLIM4, GPC3, GPHN, GPIHBP1, GPLD1, GPR143, GPT, GPX1, GRB10, GRIK1, GRIK2, GRIN2A, GRK4, GRN, GSK3B, GSTM1, GSTP1, GSTT1,
GSTT2, GTF2I, GZMB, H19, H2AC12, H2AX, H2AZ1, H2BC21, H3C14, HADHA, HAMP, HAS1, HAS2, HAS3, HAVCR2, HBA1, HBA2, HBG1, HBM, HCRT, HDAC10, HDAC6, HEY2, HFE, HGF,
HHEX, HIF1A, HJV, HLA-B, HLA-DPA1, HLA-DQB1, HLA-DRB1, HLA-G, HMGA2, HMGB1, HMGCR, HMMR, HMOX1, HNF1A, HNF4A, HNRNPA1, HNRNPA2B1, HNRNPC, HNRNPH1, HOXA1, HOXB4, HP, HPSE, HPX, HRAS,
HSD11B1, HSF1, HSF4, HSP90AA2P, HSPA1A, HSPA5, HSPA9, HSPB1, HSPB6, HTN3, HTR1A, HTR2A, HTR3B, HTR4, HTR5A, HTRA1, HTT, ICAM1, ICOS, IDH1, IDH2, IDO1, IFNA2, IFNAR1, IFNB1,
IFNG, IFNGR1, IFNGR2, IFNL1, IFNL2, IFNL3, IGF1, IGF1R, IGF2, IGF2BP2, IGFALS, IGHE, IGSF8, IHH, IKBKG, IL10, IL10RA, IL12A, IL12B, IL12RB1, IL12RB2, IL15, IL17A, IL18, IL1A,
IL1B, IL1R1, IL1RN, IL2, IL21, IL21R, IL23R, IL27, IL2RA, IL3, IL32, IL33, IL36G, IL4, IL6, IL7, IL7R, ILK, INS, INSIG1, INSIG2, INSR, IQCB1, IRAK1, IREB2,
IRF5, IRGM, IRS2, ITGA2, ITGA2B, ITGA6, ITGAL, ITGAV, ITGB1, ITGB3, ITPK1, ITPR2, JAG1, JAK2, JUN, JUNB, JUP, KAT5, KCNA1, KCNA3, KCNA4, KCNH1, KCNH2, KCNJ1, KCNJ11,
KCNJ2, KCNK2, KCNMA1, KCNQ1, KCNQ1OT1, KCNQ2, KDM1A, KDM6A, KDR, KHDRBS1, KHK, KIR2DL1, KIR3DL1, KIR3DS1, KISS1, KISS1R, KIT, KITLG, KL, KLF10, KLF5, KLK1, KLK14, KLK3, KLK8,
KLRG2, KLRK1, KMT2A, KRAS, KRT8, KRT9, L1CAM, L3MBTL1, LACRT, LAIR1, LCAT, LCN2, LCT, LDLR, LDOC1, LEP, LEPR, LGALS2, LHB, LIF, LIG1, LIG4, LIMK1, LIPC, LMNA,
LMNB1, LMX1B, LOC643387, LOXL1, LPIN1, LPL, LRP5, LRPPRC, LRRK2, LTA, LTBP1, LTBP2, LTF, LUM, MADCAM1, MAF1, MAGEA3, MALAT1, MAN2B1, MAOA, MAOB, MAP2K3, MAP2K5, MAPK1, MAPK14,
MAPK3, MAPK8, MAPK8IP1, MAPT, MARK1, MARS1, MAT2B, MATN3, MBD2, MBL2, MC1R, MC4R, MCAM, MCL1, MCM4, MCPH1, MDFIC, MDK, MDM2, MDM4, MECP2, MEF2C, MEFV, MELK, MELTF,
MEP1A, MEP1B, MET, MFN2, MFSD2A, MGAT1, MGMT, MGP, MICA, MIF, MIP, MIR122, MIR126, MIR128-1, MIR128-2, MIR137, MIR146A, MIR148A, MIR150, MIR155, MIR15A, MIR16-1, MIR200A, MIR200B, MIR200C,
MIR29A, MIR329-1, MIR34A, MIR34C, MIR3940, MIR425, MIR449A, MIR487B, MIR494, MIR495, MIR499A, MIR519C, MIR601, MIR938, MIRLET7A3, MITF, MLH1, MMAB, MME, MMP1, MMP10, MMP12, MMP13, MMP14, MMP16,
MMP2, MMP3, MMP8, MMP9, MOG, MPLKIP, MPO, MPZ, MSH2, MSH4, MSH5, MSMB, MST1R, MT-ATP6, MT3, MTDH, MTERF1, MTHFR, MTMR14, MTNR1B, MTOR, MTR, MTRR, MUC1, MUSK,
MUTYH, MVK, MX1, MYBPC3, MYC, MYCL, MYCN, MYD88, MYH7, MYH9, MYL9, MYOC, MYT1, NAALAD2, NAT1, NAT2, NCOA1, NCOA4, NCR3, NCSTN, NDN, NEDD4L, NEDD9, NEFM, NET1,
NEU1, NEUROD1, NEUROG1, NEWENTRY, NF1, NF2, NFATC1, NFATC2, NFE2L2, NFKB1, NFYA, NGB, NGF, NHERF1, NHLRC1, NIPBL, NKX3-1, NLGN4X, NLRP3, NLRP7, NOD1, NOD2, NOS1, NOS2, NOS3,
NOTCH1, NOTCH3, NOTCH4, NPHS1, NPHS2, NPM1, NPPA, NPPB, NPR3, NPY, NPY2R, NPY5R, NQO1, NR1H3, NR1H4, NR1I2, NR2E3, NR3C1, NR3C2, NR4A3, NRAS, NRF1, NRG1, NT5C3A, NTN1,
NTRK2, NTS, NUCLEOLIN, NUMA1, NUP107, NUP153, NUP160, OAS1, OCA2, OCIAD2, OGN, OGT, OLFM3, OLFM4, OPA1, OPRM1, ORM1, OSCAR, OSMR, OTOGL, OXT, OXTR, P2RX7, P2RY1, P2RY12,
P4HA1, PADI4, PAEP, PAK2, PAK4, PALB2, PAPPA, PARK7, PARP1, PARP10, PASK, PAX6, PAX9, PCCB, PCLAF, PCLO, PCNA, PCYT2, PDCD1, PDCD1LG2, PDE11A, PDE2A, PDE8B, PDGFA, PDGFC,
PDHB, PDLIM7, PECAM1, PEMT, PEPD, PER2, PER3, PFKFB3, PFN1, PGR, PHB1, PHEX, PHGDH, PHLPP1, PHLPP2, PHOX2B, PICALM, PIK3CA, PIN1, PINK1, PITPNM1, PIWIL2, PKD2, PLAU, PLCB1,
PLD1, PLEKHB1, PLG, PLIN1, PLN, PLOD2, PLP1, PLPP5, PLTP, PLXND1, PMAIP1, PML, PMS2, PNPLA3, PNPLA6, PNPO, POC1B, POLB, POLD1, POLG, POLK, POLR1B, POLR1G, POLR3K, POM121,
POMC, PON1, PON2, PON3, POP5, POR, POSTN, POT1, POU3F3, POU4F3, POU5F1, PPARA, PPARD, PPARG, PPARGC1A, PPARGC1B, PPIA, PPM1A, PPOX, PPP2R5E, PREX1, PRIMA1, PRKAB1, PRKAB2, PRKACA,
PRKACG, PRKCA, PRKCB, PRKCD, PRKN, PRL, PRM2, PRMT3, PRNP, PROKR2, PROS1, PRPF3, PRPF31, PRPF8, PRSS2, PRXL2A, PSEN1, PSIP1, PSMA6, PSMB9, PTCD1, PTEN, PTGDR2, PTGES3, PTGIR,
PTGS1, PTGS2, PTH, PTHLH, PTK2, PTMA, PTPN1, PTPN11, PTPN22, PTPRC, PTPRJ, PTPRK, PTTG1, PTX3, PXN, PYCARD, RAB22A, RAD50, RAD51, RAD54B, RAMP2, RAMP3, RAPGEF3, RAPGEF4, RARA,
RASGRF2, RASSF1, RB1, RBFOX1, RBM20, RBP4, RELN, REN, RET, RETN, RGS2, RHO, RHOA, RHOC, RIC3, RIGI, RMRP, RNU4ATAC, RPGR, RPGRIP1L, RPL10, RPL5, RPS10, RPS19, RPS26,
RPS6KB1, RRAS, RRM1, RTN4, RUNX2, RUNX3, RYR1, RYR2, S100A10, S100A13, S100A9, S100B, S1PR1, SAG, SCAP, SCARB1, SCARB2, SCGB1D2, SCN10A, SCN1A, SCN5A, SCN9A, SDC1, SDC2, SELE,
SELL, SELP, SEPHS1, SERPINA13P, SERPINB7, SERPINE1, SERPING1, SESN2, SFPQ, SFRP2, SFRP4, SFTPA1, SFTPB, SFTPC, SFTPD, SGK1, SGK3, SH2D1A, SH3TC2, SHBG, SHH, SIRPA, SIRT1, SIX2, SIX3,
SKP2, SLC11A1, SLC12A2, SLC12A6, SLC13A2, SLC15A2, SLC16A1, SLC1A3, SLC22A1, SLC22A4, SLC22A7, SLC23A1, SLC23A2, SLC26A5, SLC2A1, SLC2A2, SLC2A4, SLC2A5, SLC2A9, SLC30A8, SLC39A14, SLC39A8, SLC40A1, SLC47A1, SLC4A1,
SLC4A2, SLC52A3, SLC5A5, SLC6A3, SLC6A4, SLC6A8, SLC7A11, SLCO1A2, SLCO1B1, SLCO2B1, SLIT2, SMAD2, SMAD3, SMAD4, SMARCA4, SMARCB1, SMN1, SMN2, SMOX, SMPD1, SMS, SMYD3, SNAI2, SNCA, SNCAIP,
SNCB, SNCG, SNRNP200, SOAT1, SOAT2, SOCS1, SOCS3, SOD1, SOD2, SORBS3, SORL1, SP1, SPACA3, SPARC, SPG11, SPHK1, SPI1, SPP1, SPRY4, SPTAN1, SPTBN2, SRD5A2, SREBF1, SREBF2, SRF,
SRPK1, SSTR5, ST13, ST14, STARD3, STAT1, STAT2, STAT3, STAT5A, STAT5B, STAT6, STEAP1, STIM1, STING1, STK11, STK3, STRADA, STUB1, STX8, STXBP2, SULT1A1, SULT2A1, SULT2B1, SUMO2, SUMO3,
SYK, SYNM, TACC2, TACR1, TACR2, TAF1, TAL1, TAPBP, TARDBP, TBP, TBX21, TBX22, TCF7L2, TCIRG1, TCOF1, TEK, TERC, TERF1, TERT, TES, TET2, TF, TFAP2A, TFPI, TGFB1,
TGFB2, TGFB3, TGFBI, TGFBR1, TH, THAP1, THBD, THBS1, THEMIS2, THPO, THRB, TIA1, TIAL1, TIMP1, TIMP3, TIMP4, TLN1, TLR1, TLR2, TLR3, TLR4, TLR5, TLR7, TLR9, TM4SF4,
TMEM165, TMPRSS11D, TMPRSS2, TNC, TNF, TNFRSF10A, TNFRSF1A, TNFRSF1B, TNFSF10, TNFSF13, TNFSF13B, TNIP1, TNNC1, TNNI3, TNNT2, TNP1, TNS2, TNXB, TOP2A, TOPBP1, TOR1A, TP53, TP63, TP73, TPH2,
TPM1, TPMT, TPO, TRAF3, TRB, TRH, TRIB3, TRIM28, TRIM32, TRIM33, TRIM5, TRPM7, TRPM8, TSC2, TSPO, TTF1, TTN, TTPA, TUBA1A, TUBB1, TYMP, TYMS, TYR, TYRP1, UBA1,
UBE2I, UBIAD1, UBQLN2, UCHL1, UCP1, UCP2, UGP2, UGT1A1, UGT2B15, UGT2B17, UGT2B7, UHRF1, USF1, USP24, USP26, USP40, VAPB, VAV3, VCL, VCP, VDAC1, VDR, VEGFA, VHL, VKORC1,
VKORC1L1, VLDLR, VPS35, VPS4A, VWF, WAS, WASHC5, WDR35, WNK1, WNT16, WRN, WT1, WWC1, WWOX, XIAP, XPC, XPO1, XRCC1, XRCC3, XRCC4, XRCC6, YAP1, YBX1, YWHAZ, YY1,
ZBTB17, ZEB2, ZFP36, ZFPM1, ZNF350, ZNF804A
